FICUS syndrome
Homo sapiens, Rat Genome Database disease ontology annotations

An autosomal recessive intellectual developmental disorder characterized by dysmorphic facial features, impaired intellectual development, and multisystem features including cardiovascular, urogenital, skeletal, gastrointestinal, and ophthalmologic abnormalities that has material basis in homozygous mutation in the LSM1 gene on chromosome 8p11.

Identifier: DOID:0070793
Synonyms: facial dysmorphism, impaired intellectual development, and cardiac, urogenital, and skeletal anomalies; FICUS
Parent terms: is a autosomal recessive intellectual developmental disorder; is a bone development disease; is a heart disease; is a Facies; is a Urogenital Abnormalities
Evidence codes: IAGP association of genotype and phenotype

Genes annotated directly (1):
- LSM1 (LSM1 homolog, mRNA degradation associated): IAGP from OMIM; IAGP from ClinVar PMID:25741868; IAGP from ClinVar PMID:31010896
